# SWI/SNF complex

Organism: Nakaseomyces glabratus CBS 138
Source: Gene Ontology annotations
Aspect: cellular component
Evidence codes: IEA electronic annotation

A SWI/SNF-type complex that contains 8 to 14 proteins, including both conserved (core) and nonconserved components; contains the ATPase product of the yeast SNF2 or mammalian SMARCA4/BAF190A/BRG1 gene, or an ortholog thereof.

Genes annotated directly (2):
- ANC1: part of, IEA
- CAGL0I05258g: part of, IEA

Identifier: GO:0016514
Synonyms: SWI-SNF complex
Parent terms: is a SWI/SNF superfamily-type complex
